# sphingolipid transporter activity (GO:0046624)

Organism: Homo sapiens
Source: miEAA, GO Annotations indirect mature

microRNAs (7):
hsa-miR-4685-5p, hsa-miR-8485, hsa-miR-3667-3p, hsa-miR-335-5p, hsa-miR-7113-5p, hsa-miR-6837-5p, hsa-miR-6734-3p
